Gene set: mmu-miR-452-5p
Species: Mus musculus
Database: Enrichr library miRTarBase 2017
Set type: experimentally supported targets of a microRNA
Resource: http://mirtarbase.mbc.nctu.edu.tw/

Genes (12):
- Bdnf (brain derived neurotrophic factor)
- Hpca (hippocalcin)
- Cbfa2t3 (CBFA2/RUNX1 translocation partner 3)
- Chst2 (carbohydrate sulfotransferase 2)
- Drc5 (dynein regulatory complex subunit 5)
- Fign (fidgetin)
- Mgme1 (mitochondrial genome maintenance exonuclease 1)
- Nkx2-9 (NK2 homeobox 9)
- Rsph4a (radial spoke head 4 homolog A (Chlamydomonas))
- Runx1 (runt related transcription factor 1)
- Wdr12 (WD repeat domain 12)
- ZNF253
